# Ino80 (INO80 complex subunit) (part 2 of 2)

Organism: Mus musculus
Source: TFLink, small- and large-scale evidence

Targets, continued:
Mkrn1, Mkrn2, Mks1, Mlf1, Mllt1, Mllt10, Mllt11, Mllt3, Mllt6, Mlx, Mlxipl, Mmaa, Mmadhc, Mmd, Mme, Mmgt2, Mmp11, Mmp14, Mmp16, Mmp23, Mmp24, Mmp28, Mms19, Mms22l, Mn1,
Mnmip1, Moap1, Mob1a, Mob1b, Mob3a, Mob3b, Mob3c, Mocs3, Mogs, Morc2a, Morc3, Morc4, Morf4l1, Morf4l2, Morn1, Morn2, Mov10, Moxd1, Mpc1, Mpc2, Mpdu1, Mpdz, Mpg, Mphosph8, Mphosph9,
Mpnd, Mpp3, Mpped1, Mpped2, Mprip, Mpv17l, Mpv17l2, Mpzl1, Mrap2, Mrc2, Mrfap1, Mrgbp, Mri1, Mrm1, Mrm3, Mroh5, Mroh8, Mrpl12, Mrpl14, Mrpl15, Mrpl33, Mrpl37, Mrpl39, Mrpl40, Mrpl41,
Mrpl45, Mrpl48, Mrpl49, Mrpl52, Mrpl54, Mrpl55, Mrpl57, Mrpl58, Mrpl9, Mrps10, Mrps15, Mrps16, Mrps18a, Mrps18c, Mrps2, Mrps22, Mrps24, Mrps25, Mrps26, Mrps27, Mrps33, Mrps5, Mrps6, Mrps7, Mrtfa,
Mrto4, Msantd3, Msh2, Msh3, Msh4, Msh6, Msi1, Msi2, Msl1, Msl2, Msl3, Msmo1, Msn, Msrb2, Msrb3, Msto1, Mt2, Mta1, Mta2, Mta3, Mtarc2, Mtch1, Mtch2, Mtcl1, Mtcl2,
Mtcp1, Mtdh, Mterf3, Mtfr1, Mtfr2, Mtg1, Mtg2, Mthfd2l, Mthfr, Mthfs, Mthfsd, Mthfsl, Mtif2, Mtmr1, Mtmr10, Mtmr14, Mtmr2, Mtmr4, Mtmr7, Mtnap1, Mtor, Mtres1, Mtrex, Mtrf1l, Mtrr,
Mtss1, Mtss2, Mttp, Mturn, Mtus1, Mtus2, Mtx1, Mtx2, Mtx3, Mvb12b, Mxd3, Mxd4, Mxra7, Myb, Mybl2, Myc, Mycbp, Mycbp2, Mycl, Mycn, Myd88, Mydgf, Myef2, Myh10, Myh14,
Myh7b, Myl12a, Myl12b, Myl3, Myl4, Myl6, Myl6b, Mylip, Mylk, Myo15a, Myo15b, Myo18a, Myo19, Myo1c, Myo1d, Myo3a, Myo5a, Myo6, Myo9b, Myrf, Mysm1, N4bp1, N4bp2, N4bp2l1, N4bp3,
Naa12, Naa15, Naa16, Naa30, Naa35, Naa60, Naaa, Nab1, Nab2, Nabp1, Nacc1, Nadk, Nadk2, Naga, Nagk, Nagpa, Nags, Nalf1, Nans, Napa, Napepld, Narf, Nat3, Nat8f1, Nat9,
Nav1, Nav2, Naxe, Nbea, Nbeal1, Ncam2, Ncbp1, Ncbp2, Ncbp2as2, Ncbp3, Nck1, Nckipsd, Ncln, Ncmap, Ncoa2, Ncoa4, Ncoa5, Ncoa7, Ncor2, Ncs1, Ndc1, Ndc80, Nde1, Ndfip2, Ndnf,
Ndor1, Ndrg1, Ndrg3, Ndst3, Ndufa10, Ndufa11, Ndufa13, Ndufa6, Ndufab1, Ndufaf6, Ndufaf8, Ndufb2, Ndufb3, Ndufb8, Ndufb9, Ndufs1, Ndufs2, Ndufs6, Nebl, Necab2, Necab3, Necap1, Nectin1, Nectin3, Nedd4,
Nedd4l, Nefm, Negr1, Nek1, Nek2, Nek3, Nek6, Nek7, Nek9, Nelfa, Nelfb, Nelfe, Nell1, Nell2, Nemp1, Nemp2, Net1, Neu1, Neurl1a, Neurl1b, Neurl4, Neurog3, Nf1, Nf2, Nfasc,
Nfat5, Nfatc2, Nfe2l1, Nfib, Nfic, Nfil3, Nfix, Nfkb1, Nfkb2, Nfkbib, Nfkbid, Nfkbiz, Nfrkb, Nfs1, Nfyb, Nfyc, Ngb, Ngly1, Nherf1, Nherf2, Nhlrc3, Nhs, Nhsl2, Niban1, Nicol1,
Ninj1, Ninl, Nip7, Nipa2, Nipal2, Nipbl, Nipsnap1, Nipsnap2, Nipsnap3b, Nisch, Nit1, Nkain1, Nkiras1, Nkpd1, Nkrf, Nktr, Nkx1-1, Nkx2-2, Nkx2-5, Nkx3-1, Nle1, Nlgn2, Nlgn3, Nlk, Nln,
Nlrx1, Nmd3, Nme3, Nme4, Nmnat1, Nmrk1, Nmt2, Nmu, Nnat, Nnt, Noa1, Nob1, Noc2l, Noc4l, Nod1, Nog, Nol12, Nol4l, Nol8, Nop14, Nop2, Nop53, Nop56, Nos1, Nos1ap,
Notch3, Notum, Nova1, Nova2, Nox4, Noxo1, Npas1, Npb, Npcd, Npdc1, Npepl1, Npepps, Npffr1, Nphp1, Nphp4, Nphs2, Npnt, Nppc, Npr1, Nptn, Nr1h2, Nr2c1, Nr2c2, Nr2f1, Nr2f6,
Nr3c2, Nr4a1, Nr4a2, Nr4a3, Nr5a1, Nr6a1, Nrbf2, Nrep, Nrf1, Nrg3, Nrg4, Nrip1, Nrip3, Nrk, Nrm, Nrn1, Nrp2, Nrsn1, Nrxn2, Nsd2, Nsd3, Nsf, Nsg1, Nsmaf, Nsmce2,
Nsmce3, Nsmf, Nsun2, Nsun3, Nsun5, Nsun6, Nsun7, Nt5c, Nt5c1a, Nt5c2, Nt5c3, Nt5c3b, Nt5e, Nt5m, Ntan1, Ntf5, Nthl1, Ntm, Ntn1, Ntn3, Ntn4, Ntng1, Ntpcr, Ntrk1, Ntrk2,
Ntrk3, Ntsr1, Nuak1, Nuak2, Nub1, Nubp1, Nubp2, Nubpl, Nucleolin, Nudt1, Nudt10, Nudt11, Nudt14, Nudt16, Nudt17, Nudt18, Nudt19, Nudt2, Nudt21, Nudt3, Nudt6, Nudt8, Nudt9, Nufip2, Numb,
Nup107, Nup133, Nup153, Nup188, Nup205, Nup35, Nup50, Nup54, Nup58, Nup85, Nup88, Nup93, Nusap1, Nutf2, Nvl, Nxpe3, Nxt2, Nyap1, Nynrin, Oard1, Oaz1, Obsl1, Ociad1, Ociad2, Ocln,
Ocrl, Odad4, Odf2, Odf2l, Odr4, Ofd1, Ogdh, Ogdhl, Ogfod1, Ola1, Olfm1, Olfml2b, Olig1, Oma1, Onecut1, Ooep, Opa3, Opcml, Oprd1, Optc, Optn, Or2t45, Or2y15, Or6x1, Orai1,
Orai2, Orc2, Orc3, Orc4, Orc6, Ormdl2, Osbp, Osbp2, Osbpl1a, Osbpl5, Osbpl9, Oser1, Osgep, Osgin2, Osr2, Ost4, Ostf1, Ostm1, Otop1, Otp, Otub1, Otub2, Otud4, Otud5, Otud6b,
Otud7b, Otulin, Otulinl, Otx1, Ovca2, Ovol2, Oxld1, Oxr1, Oxsm, Oxsr1, P2rx2, P2rx4, P2rx5, P2ry1, P2ry2, P3h1, P3h2, P4ha1, P4ha2, P4ha3, P4htm, Pabir1, Pabpc1, Pabpc1l, Pabpc4,
Pabpn1, Pacrg, Pacrgl, Pacsin1, Pacsin3, Padi2, Padi4, Paf1, Pafah1b1, Pafah1b3, Paics, Paip1, Paip2, Pak1ip1, Pak4, Pakap, Palld, Palm, Palm3, Pals2, Pam, Pan3, Pank1, Pank2, Paox,
Papola, Papolb, Papss1, Paqr3, Paqr4, Paqr5, Paqr6, Paqr7, Paqr8, Paqr9, Pard3, Pard3b, Pard6a, Pard6g, Parg, Park7, Parl, Parm1, Parp12, Parp3, Parp4, Parp6, Parp8, Parva, Parvb,
Pask, Pate2, Patj, Patz1, Pawr, Pax4, Pax5, Pax6, Pax7, Paxbp1, Paxip1, Pbld1, Pbld2, Pbrm1, Pbx2, Pbx3, Pbx4, Pcbd2, Pcbp1, Pcbp2, Pcbp3, Pcbp4, Pcca, Pcdh15, Pcdh17,
Pcdh18, Pcdh19, Pcdh7, Pcdh9, Pced1b, Pcgf1, Pcid2, Pcif1, Pcmt1, Pcmtd1, Pcnx2, Pcnx3, Pcnx4, Pcsk2, Pcsk4, Pcsk6, Pcsk7, Pcyox1, Pcyox1l, Pcyt1a, Pcyt2, Pdap1, Pdcd2, Pdcd2l, Pdcd5,
Pdcl3, Pde10a, Pde11a, Pde1b, Pde4a, Pde4b, Pde4c, Pde4d, Pde4dip, Pde5a, Pde6d, Pde8a, Pde8b, Pdf, Pdgfa, Pdgfc, Pdgfra, Pdha1, Pdia3, Pdia4, Pdia5, Pdia6, Pdik1l, Pdk1, Pdk2,
Pdk3, Pdlim1, Pdlim2, Pdlim4, Pdlim5, Pdlim7, Pdp1, Pdpk1, Pdpr, Pds5a, Pds5b, Pdss1, Pdxdc1, Pdxp, Pdzrn3, Pea15a, Pear1, Pebp1, Pecr, Peds1, Peg10, Peg12, Peli3, Pelo, Pelp1,
Penk, Per1, Per2, Per3, Perp, Pex10, Pex11b, Pex12, Pex13, Pex14, Pex5, Pex5l, Pex7, Pfdn2, Pfdn4, Pfdn6, Pfkfb2, Pfkfb3, Pfkp, Pfn1, Pfn2, Pfn4, Pgam5, Pgap1, Pgap2,
Pgap4, Pgap6, Pgbd5, Pgls, Pgm2, Pgm2l1, Pgm3, Pgm5, Pgp, Pgs1, Phactr2, Phactr3, Phb2, Phc2, Pheta1, Pheta2, Phf1, Phf12, Phf13, Phf14, Phf19, Phf2, Phf20, Phf20l1, Phf21a,
Phf21b, Phf23, Phf24, Phf3, Phf5a, Phf6, Phf8, Phip, Phka1, Phkb, Phlda1, Phlda3, Phldb1, Phldb2, Phldb3, Phospho1, Phospho2, Phox2a, Phrf1, Phtf1, Phyhipl, Phykpl, Pi4ka, Pianp, Pias2,
Pias3, Pias4, Picalm, Pick1, Pid1, Pierce2, Piezo1, Piezo2, Pigc, Pigl, Pigm, Pign, Pigp, Pigq, Pigt, Pigv, Pigw, Pigyl, Pik3ap1, Pik3c2a, Pik3ca, Pik3cb, Pik3cd, Pik3ip1, Pik3r1,
Pik3r2, Pik3r5, Pikfyve, Pim2, Pip4k2a, Pip4k2b, Pip4p1, Pip5k1b, Pisd, Pithd1, Pitpnb, Pitpnc1, Pitpnm1, Pitpnm2, Pitpnm3, Pitx1, Pitx2, Pitx3, Piwil1, Pkd2, Pkdcc, Pkdrej, Pkia, Pkib, Pkig,
Pklr, Pkn1, Pkn2, Pkn3, Pkp2, Pkp4, Pla2g12a, Pla2g6, Plaa, Plaat1, Plaat5, Plag1, Plagl1, Plagl2, Plau, Plbd2, Plcb1, Plcb2, Plcb3, Plcb4, Plcd1, Plcd3, Plce1, Plcg1, Plch2,
Plcl1, Plcl2, Pld1, Pld2, Pld3, Pld5, Pld6, Plec, Plek2, Plekha1, Plekha2, Plekha3, Plekha4, Plekha7, Plekhb2, Plekhg1, Plekhg2, Plekhg5, Plekhh1, Plekhh2, Plekhh3, Plekhj1, Plekhm2, Plekhm3, Plekho1,
Plekho2, Plin5, Plk2, Plk3, Plk5, Pllp, Plod1, Plod2, Plod3, Plpp1, Plpp2, Plpp4, Plpp5, Plpp7, Plppr1, Plppr3, Plppr4, Plrg1, Pls1, Plscr3, Pltp, Plxdc1, Plxdc2, Plxna3, Plxna4,
Plxnb1, Plxnc1, Pmaip1, Pmp22, Pmpca, Pmpcb, Pms2, Pnck, Pnkd, Pnkp, Pnldc1, Pnma2, Pno1, Pnpla2, Pnpla7, Pnpt1, Pnrc1, Pnrc2, Podn, Podxl2, Pofut1, Pofut2, Pogk, Pola1, Pola2,
Pold1, Pold2, Poldip2, Pole, Pole2, Pole4, Polg, Polg2, Polh, Poli, Polk, Polm, Polr1a, Polr1c, Polr1d, Polr1g, Polr2a, Polr2b, Polr2e, Polr2h, Polr2l, Polr2m, Polr3c, Polr3g, Polr3h,
Polrmt, Pom121l2, Pomgnt1, Pomp, Pomt1, Pon2, Pop5, Popdc1, Por, Porcn, Pou2f1, Pou2f2, Pou3f3, Pou4f1, Pou4f3, Pou6f1, Ppa2, Ppan, Ppard, Ppargc1b, Ppat, Ppcs, Ppfia1, Ppfia3, Ppfibp1,
Pphln1, Ppia, Ppib, Ppic, Ppid, Ppie, Ppig, Ppil4, Ppil6, Ppip5k1, Ppm1a, Ppm1d, Ppm1e, Ppm1g, Ppm1l, Ppm1m, Ppp1cb, Ppp1cc, Ppp1r12c, Ppp1r13l, Ppp1r14a, Ppp1r14bl, Ppp1r15a, Ppp1r15b, Ppp1r16b,
Ppp1r18, Ppp1r1a, Ppp1r2, Ppp1r21, Ppp1r35, Ppp1r36, Ppp1r3e, Ppp1r7, Ppp1r9a, Ppp1r9b, Ppp2r1a, Ppp2r1b, Ppp2r2b, Ppp2r2d, Ppp2r3d, Ppp2r5a, Ppp2r5e, Ppp3ca, Ppp3cb, Ppp4r1, Ppp4r2, Ppp4r3b, Ppp4r4, Ppp5c, Ppp6r1,
Pprc1, Ppt2, Pqbp1, Pradc1, Prag1, Prdm11, Prdm13, Prdm15, Prdm16, Prdm5, Prdm6, Prdx2, Prdx4, Prdx6, Preb, Prelid1, Prelid3b, Prep, Prepl, Prex1, Prex2, Prickle2, Prickle4, Prima1, Primpol,
Prkaa2, Prkab2, Prkaca, Prkacb, Prkag1, Prkag2, Prkar1b, Prkar2a, Prkar2b, Prkca, Prkcb, Prkcd, Prkch, Prkcq, Prkcz, Prkd1, Prkg1, Prkx, Prmt7, Prn, Prnp, Prob1, Prodh, Prom2, Pros1,
Proser1, Proser2, Prox1, Prpf19, Prpf3, Prpf38b, Prpf39, Prpf40a, Prpf40b, Prpf8, Prps1l3, Prpsap1, Prpsap2, Prr12, Prr14l, Prr23a1, Prr3, Prr7, Prrc2a, Prrg3, Prrt1, Prrt1b, Prrt4, Prrx2, Prss16,
Prss23, Prss36, Prss44, Prss50, Prtn3, Prune2, Prxl2c, Psap, Psd, Psd2, Psd3, Psd4, Psen1, Psip1, Pskh1, Psma4, Psma6, Psma7, Psmb4, Psmb8, Psmc2, Psmc4, Psmc6, Psmd1, Psmd11,
Psmd12, Psmd13, Psmd2, Psmd4, Psmd5, Psmd8, Psme1, Psme3, Psme3ip1, Psme4, Psmg1, Psmg2, Psmg3, Pspc1, Psph, Pstpip2, Ptbp1, Ptbp2, Ptcd1, Ptcd2, Ptcd3, Ptch1, Ptchd1, Ptdss2, Pten,
Ptger3, Ptges2, Ptges3, Ptges3l, Ptgfrn, Ptgr3, Pth1r, Pthlh, Ptk2b, Ptma, Ptov1, Ptp4a1, Ptp4a2, Ptpa, Ptpdc1, Ptpn1, Ptpn11, Ptpn12, Ptpn13, Ptpn14, Ptpn21, Ptpn23, Ptpn3, Ptpn4, Ptpn5,
Ptpra, Ptprb, Ptprd, Ptprg, Ptprk, Ptprn, Ptprn2, Ptprs, Ptprt, Ptprz1, Pts, Pttg1ip, Pum1, Pum2, Pum3, Pura, Purb, Purg, Pus10, Pus3, Pus7, Pusl1, Pvalb, Pwwp2a, Pwwp2b,
Pwwp3a, Pwwp3b, Pxdc1, Pxmp2, Pxn, Pxylp1, Pygl, Pygo1, Pygo2, Pyurf, Qdpr, Qki, Qrfprl, Qrich1, Qrsl1, Qsox1, Qtgal, Qtman, R3hcc1l, R3hdm2, R3hdm4, Rab11a, Rab11fip2, Rab11fip3, Rab11fip4,
Rab11fip5, Rab14, Rab15, Rab1b, Rab20, Rab23, Rab24, Rab26, Rab34, Rab35, Rab3a, Rab3b, Rab3d, Rab3gap1, Rab3gap2, Rab3il1, Rab40b, Rab40c, Rab42, Rab43, Rab4a, Rab4b, Rab7, Rab9, Rabep1,
Rabep2, Rabggta, Rabggtb, Rabif, Rabl2, Rabl6, Rac1, Rac2, Rac3, Racgap1, Rad17, Rad18, Rad23b, Rad50, Rad51ap1, Rad51c, Rad54b, Rad9b, Raf1, Rai1, Rai14, Rai2, Rala, Ralb, Ralgapa2,
Ralgapb, Ralgds, Ralgps1, Raly, Ramac, Ramp1, Ramp2, Ran, Ranbp1, Ranbp17, Ranbp9, Rap1b, Rap1gap, Rap1gap2, Rap1gds1, Rap2a, Rap2c, Rapgef1, Rapgef2, Rapgef4, Rara, Rarb, Rarg, Rars2, Rasa1,
Rasa3, Rasal1, Rasal2, Rasal3, Rasd2, Rasef, Rasgef1b, Rasgef1c, Rasgrf1, Rasgrf2, Rasgrp1, Rasgrp2, Rasl10a, Rasl10b, Rasl11a, Rasl11b, Rasl2-9, Rassf1, Rassf10, Rassf2, Rassf3, Rassf7, Rassf8, Raver2, Rb1,
Rbbp4, Rbbp6, Rbbp7, Rbck1, Rbfa, Rbfox3, Rbl1, Rbm11, Rbm12, Rbm12b2, Rbm15, Rbm20, Rbm24, Rbm26, Rbm33, Rbm38, Rbm39, Rbm42, Rbm43, Rbm45, Rbm47, Rbm4b, Rbm6, Rbm7, Rbms1,
Rbp4, Rbpj, Rbpms2, Rbsn, Rbx1, Rc3h2, Rcbtb1, Rcbtb2, Rcc1, Rcc1l, Rce1, Rcor1, Rcor2, Rcor3, Rcsd1, Rdh10, Rdh5, Recql, Recql4, Reep2, Reep3, Reep6, Rela, Relb, Relch,
Rell1, Rell2, Reln, Relt, Repin1, Reps1, Reps2, Rer1, Rere, Rerg, Resf1, Rest, Retreg1, Retreg2, Retreg3, Rev3l, Rex1bd, Rexo1, Rexo2, Rexo5, Rfc1, Rfc4, Rfc5, Rfesd, Rffl,
Rfk, Rfng, Rft1, Rftn1, Rfwd3, Rfx3, Rfx7, Rfx8, Rfxap, Rgl1, Rgl2, Rgl3, Rgma, Rgp1, Rgs10, Rgs17, Rgs19, Rgs2, Rgs22, Rgs3, Rgs6, Rgs7, Rgs9bp, Rhbdd2, Rhbdd3,
Rhbdf2, Rhbdl1, Rhbg, Rhno1, Rhoa, Rhobtb1, Rhod, Rhof, Rhoh, Rhoq, Rhot1, Rhou, Ric1, Ric3, Ric8b, Rictor, Rida, Rif1, Rilp, Rimbp2, Rimkla, Rimklb, Rims1, Rims2, Rims4,
Rin3, Ring1, Riok3, Riox2, Ripk1, Ripk4, Ripor1, Ripor2, Ripor3, Ripply2, Ripply3, Rita1, Rlf, Rmc1, Rmdn1, Rmi1, Rmi2, Rmnd1, Rmnd5b, Rmp64, Rnaseh1, Rnaseh2a, Rnaseh2b, Rnaseh2c, Rnasek,
Rnd2, Rnf10, Rnf111, Rnf113a2, Rnf114, Rnf115, Rnf121, Rnf123, Rnf128, Rnf130, Rnf138, Rnf139, Rnf14, Rnf144a, Rnf144b, Rnf145, Rnf166, Rnf167, Rnf17, Rnf170, Rnf182, Rnf207, Rnf208, Rnf214, Rnf215,
Rnf217, Rnf220, Rnf24, Rnf26, Rnf26rt, Rnf38, Rnf4, Rnf44, Rnf6, Rnf7, Rnf8, Rnft1, Rnft2, Rnls, Rnmt, Rnpc3, Rnpepl1, Ro60, Robo3, Rock2, Rogdi, Rom1, Romo1, Ropn1l, Ror2,
Rora, Rpa1, Rpain, Rpap1, Rpap2, Rpe, Rpf1, Rpgr, Rpia, Rpl10a, Rpl11, Rpl12, Rpl13, Rpl13a, Rpl14, Rpl15, Rpl18, Rpl19, Rpl21, Rpl22, Rpl22l1, Rpl23a, Rpl26, Rpl27, Rpl27a,
Rpl31, Rpl35, Rpl35a, Rpl36a, Rpl5, Rpl7a, Rpl9, Rplp0, Rplp2, Rpn1, Rpn2, Rpp25l, Rpp38, Rprd1a, Rprd1b, Rprd2, Rprml, Rps10, Rps12, Rps14, Rps15, Rps15a, Rps16, Rps17, Rps19,
Rps19bp1, Rps2, Rps20, Rps23, Rps6ka1, Rps6ka3, Rps6ka6, Rps8, Rptor, Rpusd4, Rras, Rreb1, Rrp1b, Rrp7a, Rrp8, Rrp9, Rsad1, Rsf1, Rsl24d1, Rsph3a, Rsph3b, Rspo4, Rspry1, Rsrc1, Rsrp1,
Rtbdn, Rtkn, Rtl4, Rtn1, Rtn2, Rtn4ip1, Rtn4r, Rtn4rl2, Rubcn, Rufy2, Rufy4, Rundc3a, Rundc3b, Runx1t1, Runx2, Runx3, Rusc1, Rusc2, Rusf1, Rwdd1, Rwdd2a, Rwdd3, Rxrb, Rxylt1, Rybp,
Ryk, Ryr3, S100a10, Saal1, Sack1b, Sack1f, Sack1g, Sack1h, Sacm1l, Sacs, Safb, Safb2, Sall4, Samd1, Samd13, Samd14, Samd15, Samd4, Samd5, Samd8, Samhd1, Sart3, Satb1, Satb2, Sav1,
Saysd1, Sbf1, Sbf2, Sbk1, Sbno1, Sbspon, Sc5d, Scaf1, Scaf11, Scaf4, Scaf8, Scamp5, Scap, Scara3, Scarb1, Sccpdh, Scd1, Schip1, Scin, Sclt1, Scmh1, Scn4b, Scn5a, Scn8a, Sco2,
Scrt1, Sct, Scube1, Scube2, Scube3, Sdc3, Sdc4, Sdcbp, Sdccag8, Sde2, Sdf4, Sdha, Sdhaf2, Sdhb, Sdk1, Sec11c, Sec14l1, Sec16a, Sec22c, Sec23a, Sec24a, Sec24b, Sec24d, Sec31a, Sec31b,
Sec61b, Sec62, Sec63, Secisbp2, Sel1l3, Selenof, Selenon, Sema3c, Sema3d, Sema3f, Sema4b, Sema4g, Sema5a, Sema5b, Sema6a, Sema6b, Sema6c, Sema6d, Senp1, Senp2, Senp3, Senp6, Senp8, Sephs1, Sephs2,
Sepsecs, Septin10, Septin11, Septin2, Septin3, Septin4, Septin8, Septin9, Serac1, Serf1, Sergef, Serinc2, Serinc5, Serp2, Serpinb6a, Serping1, Serpini1, Sertad1, Sertad4, Sertm1, Sesn1, Sestd1, Set, Setbp1, Setd1a,
Setd1b, Setd2, Setd5, Setd6, Setdb2, Setx, Sez6l, Sez6l2, Sf3a2, Sf3b4, Sfi1, Sfmbt1, Sfmbt2, Sfr1, Sfrp2, Sfswap, Sft2d2, Sfxn1, Sfxn2, Sfxn5, Sgcd, Sgce, Sgip1, Sgk1, Sgk3,
Sgms1, Sgo1, Sgpl1, Sgsh, Sgsm1, Sgsm2, Sgta, Sgtb, Sh2b1, Sh2b2, Sh2b3, Sh2d5, Sh3bgrl2, Sh3bp1, Sh3bp2, Sh3bp5, Sh3gl1, Sh3gl2, Sh3gl3, Sh3glb1, Sh3glb2, Sh3kbp1, Sh3pxd2a, Sh3pxd2b, Sh3rf1,
Sh3rf3, Shank1, Shank3, Sharpin, Shb, Shc3, Shc4, Shd, She, Shf, Shfl, Shisa4, Shisa5, Shisa7, Shisa8, Shisa9, Shisal2a, Shld2, Shox2, Shprh, Shq1, Shroom1, Shroom2, Shroom3, Siah2,
Sidt1, Sik3, Sike1, Sim1, Sim2, Sin3a, Sinhcaf, Sipa1l3, Sir2l1, Siral2, Sirpa, Sirt2, Sirt3, Sirt7, Siva1, Six5, Six6, Ska1, Ska3, Skap1, Ski, Skic2, Skic8, Skil, Skor1,
Skp2, Slain2, Slbp, Slc10a4-ps, Slc10a7, Slc11a1, Slc11a2, Slc12a4, Slc12a5, Slc12a6, Slc12a7, Slc12a8, Slc13a3, Slc15a4, Slc16a1, Slc16a10, Slc16a3, Slc16a6, Slc17a3, Slc17a7, Slc18a3, Slc18b1, Slc19a2, Slc1a1, Slc1a2,
Slc1a5, Slc1a6, Slc20a1, Slc22a5, Slc23a2, Slc24a2, Slc24a3, Slc24a4, Slc25a1, Slc25a11, Slc25a12, Slc25a16, Slc25a22, Slc25a24, Slc25a27, Slc25a28, Slc25a29, Slc25a36, Slc25a39, Slc25a40, Slc25a42, Slc25a43, Slc25a5, Slc25a51, Slc26a11,
Slc26a2, Slc26a5, Slc27a2, Slc27a3, Slc29a1, Slc29a4, Slc2a13, Slc2a3, Slc2a9, Slc30a1, Slc30a2, Slc30a4, Slc30a7, Slc30a9, Slc31a2, Slc34a2, Slc35a1, Slc35a3, Slc35a4, Slc35a5, Slc35b2, Slc35b3, Slc35b4, Slc35c1, Slc35d1,
Slc35d2, Slc35e1, Slc35e2, Slc35e3, Slc35f3, Slc35f4, Slc35g1, Slc35g2, Slc36a1, Slc36a4, Slc37a2, Slc37a3, Slc37a4, Slc38a1, Slc38a12, Slc38a2, Slc39a13, Slc39a3, Slc39a6, Slc39a7, Slc39a9, Slc40a1, Slc41a2, Slc43a1, Slc44a1,
Slc44a3, Slc45a1, Slc45a4, Slc47a1, Slc48a1, Slc49a4, Slc4a2, Slc4a3, Slc4a9, Slc50a1, Slc52a2, Slc5a3, Slc5a5, Slc5a6, Slc60a1, Slc60a2b, Slc61a1, Slc66a1, Slc66a3, Slc67a2, Slc68a1, Slc68a2, Slc6a11, Slc6a15, Slc6a16,
Slc6a2, Slc6a21, Slc6a3, Slc6a4, Slc6a5, Slc6a6, Slc6a7, Slc6a8, Slc72a1, Slc7a1, Slc7a10, Slc7a2, Slc7a6, Slc7a6os, Slc9a2, Slc9a3, Slc9a6, Slc9a7, Slc9a8, Slc9d1, Slco3a1, Slf2, Slirp, Slit1, Slitrk4,
Slk, Slmap, Slpi, Slurp1, Slx4ip, Smad2, Smad3, Smad5, Smad6, Smad7, Smad9, Smarcc1, Smarcc2, Smarcd1, Smarcd3, Smc2, Smc3, Smchd1, Smdt1, Smg1, Smg5, Smg6, Smg7, Smg9, Smim1,
Smim10l1, Smim12, Smim14, Smim29, Smim7, Smim8, Smn1, Smo, Smox, Smpd2, Smpd4, Sms, Smu1, Smurf2, Smyd2, Smyd4, Snai1, Snai3, Snap23, Snap29, Snap47, Snap91, Snapc3, Snapin, Sncb,
Snf8, Snn, Snrk, Snrnp35, Snrnp40, Snrnp48, Snrnp70, Snrpa, Snrpa1, Snrpd3, Snrpe, Snta1, Sntb1, Sntg2, Snu13, Snx10, Snx12, Snx13, Snx14, Snx19, Snx21, Snx24, Snx25, Snx29, Snx3,
Snx5, Snx6, Snx7, Snx8, Snx9, Soat1, Socs2, Socs3, Socs4, Socs5, Socs6, Socs7, Sohlh2, Son, Sorcs1, Sorcs3, Sorl1, Sos2, Sowahb, Sowahc, Sox1, Sox11, Sox12, Sox5, Sox6,
Sox7, Sox8, Sp1, Sp3, Sp4, Sp5, Spaca1, Spag16, Spag4, Spag5, Spart, Spast, Spata1, Spata13, Spata17, Spata18, Spata3, Spata32, Spata33, Spata6, Spata6l, Spats2, Spats2l, Spc24, Spc25,
Spcs1, Spcs2, Spdye4b, Specc1l, Speg, Spg11, Sphk1, Sphk2, Spice1, Spidr, Spint1, Spint2, Spmap2l, Spmip2, Spmip7, Spo11, Spon1, Spopl, Spout1, Sppl3, Spr, Spred1, Spring1, Sprn, Sprtn,
Spry2, Spryd3, Spryd7, Spsb1, Spsb3, Spsb4, Sptan1, Sptb, Sptbn1, Sptbn4, Sptlc1, Sptssa, Sqle, Sqor, Srbd1, Src, Srcin1, Srd5a1, Srd5a3, Srebf1, Srebf2, Srgap1, Sri, Srl, Srm,
Srp14, Srpk2, Srpra, Srr, Srrd, Srrm2, Srrt, Srsf1, Srsf11, Srsf12, Srsf2, Srsf3, Srsf4, Srsf5, Srsf9, Ss18, Ss18l1, Ssb, Ssbp1, Ssbp2, Ssbp3, Ssbp4, Ssc4d, Ssh1, Ssh2,
Ssna1, Sspn, Sspo, Ssr2, Ssrp1, Sstr4, Sstr5, Ssu72, Ssx2ip, St3gal2, St3gal3, St3gal4, St3gal5, St3gal6, St6gal1, St6gal2, St6galnac2, St6galnac3, St6galnac4, St6galnac6, St7, St7l, St8sia3, St8sia5, St8sia6,
Stac2, Stag1, Stag2, Stam, Stam2, Stambpl1, Stard10, Stard13, Stard3, Stard3nl, Stard7, Stard9, Stat3, Stat5b, Stau1, Stau2, Stbd1, Stc2, Steap1, Steap2, Stil, Stk10, Stk11, Stk16, Stk24,
Stk25, Stk31, Stk32a, Stk33, Stk38, Stk39, Stk40, Stkld1, Stox1, Stpg4, Strbp, Strip2, Stt3b, Stx11, Stx12, Stx1a, Stx1b, Stx2, Stx3, Stxbp1, Stxbp3, Stxbp4, Stxbp5, Stxbp6, Styx,
Sub1, Suco, Suds3, Sufu, Sugct, Sugp1, Sugp2, Sugt1, Sulf2, Sult2b1, Sumo2, Sumo3, Sun2, Suox, Supt16, Supt20, Supt3, Supt4a, Supt5, Supv3l1, Susd4, Suv39h1, Suv39h2, Suz12, Sv2a,
Sv2c, Svbp, Svil, Svop, Swsap1, Swt1, Syap1, Syce3, Sycp2, Syde1, Sympk, Sync, Syncrip, Syndig1, Syndig1l, Syne1, Syne2, Syne3, Syne4, Syngr1, Syngr3, Synj1, Synm, Synpo, Synrg,
Syp, Sypl1, Sys1, Syt10, Syt14, Syt15, Syt16, Syt2, Syt3, Syt6, Szrd1, Szt2, Tab1, Tab2, Tab3, Tacc1, Tada2b, Tada3, Taf10, Taf11, Taf12, Taf1b, Taf3, Taf4, Taf5l,
Taf6l, Taf7l, Taf9, Taf9b, Tagln2, Tamm41, Tanc1, Tanc2, Tango2, Tango6, Taok2, Tapt1, Tarbp2, Tardbp, Tas1r1, Tasp1, Tatdn1, Tatdn2, Tax1bp1, Tbc1d1, Tbc1d10b, Tbc1d13, Tbc1d14, Tbc1d16, Tbc1d2,
Tbc1d20, Tbc1d23, Tbc1d24, Tbc1d25, Tbc1d2b, Tbc1d31, Tbc1d4, Tbc1d5, Tbc1d7, Tbc1d8, Tbc1d9, Tbcel, Tbck, Tbk1, Tbkbp1, Tbl1x, Tbl1xr1, Tbl2, Tbpl1, Tbrg4, Tbx1, Tbx15, Tbx18, Tbx2, Tbx3,
Tbx4, Tcea1, Tcea2, Tcea3, Tceal3, Tcf12, Tcf19, Tcf24, Tcf25, Tcf3, Tcf4, Tcf7l2, Tcfl5, Tchp, Tcirg1, Tcn2, Tcp11l1, Tcta, Tcte2, Tdg, Tdp1, Tdp2, Tdpoz2, Tdrd1, Tdrd3,
Tdrd5, Tdrd6, Tdrd7, Tdrkh, Tead3, Tec, Tecpr1, Tedc1, Teddm2, Tef, Ten1, Tenm2, Tenm3, Tenm4, Tent2, Tent5c, Tepsin, Terf2, Tert, Tes, Tesk1, Tesmin, Tet2, Tet3, Tex10,
Tex12, Tex14, Tex15, Tex2, Tex261, Tex264, Tex30, Tfam, Tfap2c, Tfb2m, Tfcp2l1, Tfdp2, Tfe3, Tfeb, Tfg, Tfip11, Tfrc, Tgfb1, Tgfbi, Tgfbr1, Tgfbrap1, Tgif1, Tgif2, Tgm2, Tgs1,
Tgtp1, Tgtp2, Thap11, Thap12, Thap2, Thap4, Thap7, Thbs4, Thoc2l, Thoc3, Thoc7, Thop1, Thra, Thrap3, Thrb, Thsd1, Thsd7a, Thsd7b, Thumpd1, Thumpd2, Thumpd3, Tial1, Tiam1, Tigd2, Tigd3,
Tigd5, Timm17b, Timm21, Timm23, Timm44, Timm50, Timm8a1, Timmdc1, Tiparp, Tiprl, Tirap, Tjp1, Tjp2, Tk2, Tlcd1, Tlcd3a, Tle2, Tle3, Tle5, Tle6, Tlk1, Tlk2, Tln1, Tm2d1, Tm2d2,
Tm2d3, Tm6sf2, Tm7sf3, Tm9sf1, Tm9sf3, Tmbim1, Tmbim4, Tmc5, Tmc6, Tmc7, Tmco1, Tmed10, Tmed2, Tmed7, Tmed8, Tmeff1, Tmeff2, Tmem106b, Tmem106c, Tmem108, Tmem115, Tmem116, Tmem117, Tmem120a, Tmem120b,
Tmem121, Tmem123, Tmem131, Tmem131l, Tmem132a, Tmem132c, Tmem132d, Tmem135, Tmem141, Tmem145, Tmem147, Tmem150a, Tmem151a, Tmem161b, Tmem164, Tmem167, Tmem167b, Tmem168, Tmem169, Tmem170, Tmem170b, Tmem171, Tmem175, Tmem177, Tmem178,
Tmem178b, Tmem179, Tmem179b, Tmem18, Tmem183a, Tmem184b, Tmem19, Tmem198, Tmem200c, Tmem201, Tmem203, Tmem214, Tmem215, Tmem216, Tmem219, Tmem220, Tmem222, Tmem229b, Tmem230, Tmem234, Tmem237, Tmem245, Tmem248, Tmem25, Tmem256,
Tmem259, Tmem260, Tmem266, Tmem267, Tmem268, Tmem271rt, Tmem38a, Tmem39a, Tmem39b, Tmem41a, Tmem41b, Tmem42, Tmem43, Tmem47, Tmem53, Tmem54, Tmem62, Tmem63a, Tmem63b, Tmem68, Tmem74b, Tmem79, Tmem80, Tmem87b, Tmem88,
Tmem8b, Tmem94, Tmem9b, Tmf1, Tmie, Tmod1, Tmpo, Tmprss12, Tmsb10, Tmt1a, Tmtc4, Tmub1, Tmx1, Tmx2, Tnfaip3, Tnfaip8, Tnfaip8l3, Tnfrsf11a, Tnfrsf12a, Tnfrsf19, Tnfrsf1b, Tnfsf12, Tnfsfm13, Tnik, Tnip1,
Tnip2, Tnk2, Tnks2, Tnnt1, Tnpo1, Tnpo2, Tnrc18, Tnrc6c, Tns1, Tns3, Tollip, Tom1, Tom1l1, Tom1l2, Tomm20l, Tomm22, Tomm6, Top1mt, Top2b, Top3b, Top6bl, Topaz1, Topbp1, Tor1a, Tor1aip1,
Tor1aip2, Tor1b, Tor2a, Tor3a, Tox, Tox2, Tox3, Tpbg, Tpcn1, Tpd52, Tpd52l1, Tpgs2, Tpk1, Tpm1, Tpm2, Tpm4, Tpmt, Tppp, Tpr, Tprg1l, Tpst2, Tpt1, Tra2b, Trabd, Trabd2b,
Tradd, Traf1, Traf2, Traf3, Traf4, Traf5, Traf6, Traf7, Trak2, Tram1, Tram2, Trap1, Trappc10, Trappc11, Trappc13, Trappc14, Trappc2, Trappc2l, Trappc4, Trappc5, Trappc6a, Trappc6b, Trappc8, Trarg1, Trdmt1,
Treml2, Trh, Triap1, Trib2, Trim11, Trim14, Trim2, Trim23, Trim25, Trim3, Trim32, Trim36, Trim37, Trim39, Trim41, Trim44, Trim47, Trim59, Trim67, Trim68, Trim7, Triobp, Trip10, Trip12, Trmo,
Trmt10a, Trmt10c, Trmt13, Trmt1l, Trmt2a, Trmt44, Trmt9b, Trmu, Trnau1ap, Tro, Trp53bp1, Trp53i11, Trp53i13, Trp53inp1, Trp53inp2, Trp53rka, Trp53rkb, Trp73, Trpc4ap, Trpc5, Trpm2, Trpm4, Trpm7, Trpm8, Trps1,
Trpv4, Trrap, Tsc2, Tsc22d1, Tsc22d2, Tsc22d4, Tsen15, Tsen2, Tsen34, Tsen54, Tsfm, Tshz3, Tsn, Tspan11, Tspan12, Tspan14, Tspan17, Tspan18, Tspan2, Tspan33, Tspan4, Tspan5, Tspan7, Tspan9, Tspo,
Tspoap1, Tspyl2, Tsr3, Tssk3, Tstd2, Ttc13, Ttc14, Ttc21a, Ttc21b, Ttc28, Ttc3, Ttc33, Ttc34, Ttc39a, Ttc39d, Ttc41, Ttc7b, Ttc9, Tti1, Ttk, Ttl, Ttll1, Ttll11, Ttll12, Ttll13,
Ttll4, Ttll5, Ttll7, Ttll8, Ttpa, Ttpal, Ttyh1, Ttyh2, Ttyh3, Tuba1b, Tuba1c, Tuba3a, Tuba8, Tubb2a, Tubb5, Tubb6, Tubd1, Tubg1, Tubg2, Tubgcp2, Tubgcp3, Tubgcp4, Tulp3, Tulp4, Tunar,
Tusc2, Tut4, Tut7, Tvp23b, Twf2, Twsg1, Txlna, Txndc16, Txndc5, Txndc9, Txnip, Txnl1, Txnl4a, Txnrd2, Tyw5, Tzmp1, U2surp, Uap1l1, Uba2, Uba3, Uba5, Uba52, Ubac1, Ubac2, Ubald1,
Ubald2, Ubap2l, Ubash3b, Ubb, Ubc, Ube2a, Ube2b, Ube2d1, Ube2d3, Ube2e1, Ube2e2, Ube2e3, Ube2f, Ube2g1, Ube2g2, Ube2i, Ube2j1, Ube2j2, Ube2k, Ube2m, Ube2n, Ube2q1, Ube2q2, Ube2ql1, Ube2r2,
Ube2s, Ube2t, Ube2v1, Ube2v2, Ube3a, Ube3b, Ube3c, Ube4b, Ubfd1, Ubiad1, Ubl3, Ubl4a, Ubl7, Ubn1, Ubn2, Ubox5, Ubqln4, Ubr1, Ubr3, Ubr4, Ubr7, Ubtd1, Ubtd2, Ubxn1, Ubxn11,
Ubxn2a, Ubxn2b, Ubxn6, Ubxn7, Ubxn8, Uchl1, Uchl5, Uck1, Uck2, Uckl1, Ufl1, Ufm1, Ufsp2, Ugcg, Ugp2, Uhmk1, Uhrf1, Uhrf2, Ulk2, Unc119, Unc119b, Unc13a, Unc13b, Unc50, Unc5c,
Unc5d, Unc79, Unc80, Uncx, Ung, Unkl, Upf2, Upf3a, Upp2, Uqcc2, Uqcrc1, Uqcrh, Uqcrq, Urb1, Urb2, Urgcp, Usf1, Usf2, Usf3, Uso1, Usp1, Usp13, Usp15, Usp19, Usp2,
Usp20, Usp21, Usp24, Usp25, Usp27x, Usp30, Usp31, Usp32, Usp33, Usp34, Usp35, Usp36, Usp37, Usp4, Usp40, Usp43, Usp46, Usp47, Usp48, Usp49, Usp53, Usp6nl, Uspl1, Utp14b, Utp15,
Utp18, Utp20, Utp4, Uxs1, Vac14, Vamp2, Vamp3, Vamp4, Vamp5, Vangl1, Vangl2, Vapa, Vars1, Vars2, Vash2, Vax2, Vcf1, Vcpkmt, Vdac1, Vdac2, Vdac3, Vegfa, Vegfb, Vegfc, Vezf1,
Vezt, Vgll2, Vgll3, Vgll4, Vhl, Vipr1, Vipr2, Vkorc1l1, Vldlr, Vma12, Vma21, Vmac, Vmn1r4, Vopp1, Vpreb1a, Vps13a, Vps13c, Vps26a, Vps26c, Vps33a, Vps35, Vps37a, Vps37b, Vps37d, Vps54,
Vps8, Vps9d1, Vrk2, Vsig10, Vstm2a, Vstm2l, Vta1, Vtcn1, Vti1a, Vti1b, Vwa2, Vwa5b2, Vwa7, Vwc2, Vxn, Wac, Wapl, Wars1, Wars2, Wasf2, Washc1, Washc4, Washc5, Wasl, Wbp1,
Wbp11, Wbp4, Wdfy1, Wdfy3, Wdhd1, Wdr1, Wdr12, Wdr25, Wdr26, Wdr4, Wdr41, Wdr43, Wdr45b, Wdr46, Wdr48, Wdr53, Wdr70, Wdr77, Wdr89, Wdr90, Wdr91, Wdtc1, Wee1, Wfdc3, Wfs1,
Whrn, Wif1, Wipf1, Wipf2, Wipf3, Wipi1, Wiz, Wnk2, Wnk4, Wnt1, Wnt11, Wnt2b, Wnt3a, Wnt4, Wnt5a, Wnt6, Wnt7a, Wnt9b, Wrn, Wsb2, Wscd1, Wscd2, Wtap, Wtip, Wwp1,
Xbp1, Xiap, Xk, Xkr4, Xkr5, Xkr6, Xkr8, Xndc1, Xntrpc, Xpc, Xpo1, Xpo4, Xpo5, Xpo6, Xpo7, Xpr1, Xrcc1, Xrcc3, Xrcc4, Xrcc6, Xrra1, Xtbd1, Yap1, Yars1, Yars2,
Ybx2, Yeats4, Yes1, Yif1b, Yipf3, Yipf6, Yjefn3, Ykt6, Ylpm1, Yme1l1, Ypel1, Ypel2, Ypel3, Yrdc, Ythdc1, Ythdf1, Ythdf2, Ywhab, Ywhae, Ywhah, Ywhaq, Ywhaz, Zap70, Zbed6, Zbtb1,
Zbtb11, Zbtb12, Zbtb14, Zbtb16, Zbtb18, Zbtb2, Zbtb20, Zbtb22, Zbtb25, Zbtb33, Zbtb35, Zbtb37, Zbtb38, Zbtb39, Zbtb4, Zbtb41, Zbtb42, Zbtb47, Zbtb49, Zbtb5, Zbtb7a, Zbtb7b, Zbtb8os, Zbtb9, Zc2hc1a,
Zc2hc1c, Zc3h10, Zc3h11d, Zc3h12a, Zc3h12c, Zc3h18, Zc3h4, Zc3h6, Zc3h7a, Zc3h8, Zc3hav1, Zcchc14, Zcchc17, Zcchc2, Zcchc4, Zcchc8, Zcrb1, Zdhhc12, Zdhhc13, Zdhhc16, Zdhhc2, Zdhhc21, Zdhhc23, Zdhhc24, Zdhhc3,
Zdhhc4, Zdhhc5, Zdhhc6, Zdhhc7, Zdhhc8, Zdhhc9, Zeb1, Zeb2, Zer1, Zfand1, Zfand2b, Zfand3, Zfand4, Zfand5, Zfas1, Zfat, Zfhx3, Zfp105, Zfp106, Zfp119a, Zfp119b, Zfp12, Zfp142, Zfp148, Zfp184,
Zfp185, Zfp213, Zfp236, Zfp24, Zfp251, Zfp27, Zfp275, Zfp276, Zfp277, Zfp28, Zfp280b, Zfp280d, Zfp292, Zfp296, Zfp318, Zfp326, Zfp341, Zfp346, Zfp358, Zfp362, Zfp365, Zfp367, Zfp36l1, Zfp36l2, Zfp37,
Zfp382, Zfp384, Zfp385a, Zfp385c, Zfp395, Zfp397, Zfp398, Zfp41, Zfp414, Zfp422, Zfp449, Zfp451, Zfp467, Zfp507, Zfp511, Zfp512b, Zfp513, Zfp516, Zfp518a, Zfp523, Zfp532, Zfp536, Zfp553, Zfp568, Zfp57,
Zfp592, Zfp597, Zfp598, Zfp609, Zfp612, Zfp618, Zfp62, Zfp628, Zfp629, Zfp637, Zfp639, Zfp641, Zfp644, Zfp646, Zfp653, Zfp661, Zfp667, Zfp668, Zfp672, Zfp68, Zfp687, Zfp69, Zfp696, Zfp697, Zfp703,
Zfp704, Zfp706, Zfp707, Zfp709, Zfp710, Zfp711, Zfp715, Zfp740, Zfp768, Zfp771, Zfp777, Zfp784, Zfp787, Zfp800, Zfp810, Zfp82, Zfp853, Zfp865, Zfp866, Zfp871, Zfp9, Zfp959, Zfp961, Zfpm1, Zfpm2,
Zfr2, Zfyve27, Zfyve9, Zgpat, Zgrf1, Zhx1, Zhx2, Zhx3, Zic1, Zic3, Zic4, Zkscan16, Zkscan17, Zkscan2, Zkscan6, Zkscan8, Zmat3, Zmat4, Zmiz1, Zmiz2, Zmym1, Zmym2, Zmym3, Zmym5, Zmym6,
Zmynd11, Zmynd12, Zmynd19, Znfx1, Znhit1, Znhit3, Znrf1, Znrf2, Znrf3, Zpbp2, Zpr1, Zranb2, Zranb3, Zrsr2, Zscan2, Zscan25, Zscan29, Zswim4, Zswim5, Zswim6, Zswim8, Zswim9, Zyg11a, Zyx, Zzef1,
Zzz3
